Set: SREK1
Species: Homo sapiens
Database: Harmonizome dataset Pathway Commons Protein-Protein Interactions
Description: splicing regulatory glutamine/lysine-rich protein 1. This gene encodes a member of a family of serine/arginine-rich (SR) splicing proteins containing RNA recognition motif (RRM) domains. The encoded protein interacts with other SR proteins to modulate splice site selection. Alternatively spliced transcript variants encoding multiple isoforms have been observed for this gene. [provided by RefSeq, Jul 2012] (NCBI Entrez Gene Database, 140890)
Link: http://www.ncbi.nlm.nih.gov/gene/140890
Set type: interacting protein
Association: protein-protein associations from low-throughput or high-throughput protein-protein interaction data
Measurement: association by data aggregation

Genes (1064):
A1CF ABCF1 ABCF3 ABT1 ACLY ACTB ACTL6A ACTR1A ACTR2 ADD1 ADD3 ADNP AFG2A AHNAK AIMP1 AIMP2 AKAP1 AKAP8 ALKBH5 ALYREF ANAPC1 ANAPC2 ANAPC7 ANLN ANXA11
ANXA2 ANXA7 AP1B1 AP2A1 AP2B1 AP2M1 API5 AQR ARCN1 ARFIP1 ARGLU1 ARHGEF1 ARHGEF2 ARID1A ASCC2 ASCC3 ASF1A ASF1B ASPH ATAD3A ATIC ATP5F1A ATP5F1C ATP5F1D ATP5PB
ATP5PD ATP5PO ATXN2L AUH AURKB BAZ1A BCAS2 BCLAF1 BID BMS1 BRD2 BRD4 BRD7 BRD8 BTAF1 BUB1 BUB1B BUB3 BUD23 BUD31 BYSL BZW1 C19orf53 C1QBP CALD1
CAMK2G CAPG CAPRIN1 CAPZA1 CARD10 CAVIN1 CAVIN3 CCAR1 CCDC86 CCDC88C CCNB1 CCT2 CCT3 CCT4 CCT5 CCT6A CCT7 CCT8 CD8A CDC16 CDC20 CDC23 CDC27 CDC42 CDC5L
CDC73 CDK9 CDKN2AIP CELF1 CELF2 CFAP410 CHCHD1 CHD1L CHD3 CHD8 CHEK1 CHERP CIRBP CKAP4 CKAP5 CLASP1 CLINT1 CMYA5 CNBP CNOT1 CNOT10 CNOT12 CNOT3 CNP COBLL1
COL17A1 COLGALT1 COPA COPB1 COPB2 COPG1 COPG2 COPS5 CPSF1 CPSF2 CPSF3 CPSF6 CPSF7 CPT1A CRYBG1 CSDE1 CSE1L CSNK1A1 CSNK2A1 CSNK2B CSTF1 CSTF2 CSTF3 CTCF CTNNA1
CTNND1 CUL1 CWC15 CWF19L1 DAP3 DARS1 DARS2 DAZAP1 DBR1 DCTN2 DDB1 DDOST DDRGK1 DDX1 DDX17 DDX18 DDX19A DDX19B DDX21 DDX27 DDX28 DDX39A DDX39B DDX3X DDX3Y
DDX41 DDX42 DDX46 DDX47 DDX5 DDX50 DDX54 DDX55 DDX56 DDX6 DECR1 DECR2 DEPDC7 DGKA DGKD DHCR24 DHX15 DHX16 DHX38 DHX8 DHX9 DIAPH1 DIDO1 DIS3 DKC1
DMAP1 DNAH1 DNAJA1 DNAJC13 DNAJC9 DNM1L DNM2 DOCK5 DOCK8 DPY30 DRG1 DSP DTYMK DUS3L DYNC1H1 DYNC1LI1 DYNC1LI2 ECT2 EDC4 EEF1A1 EEF1E1 EFTUD2 EHD1 EHD4 EHHADH
EHMT1 EIF2AK2 EIF2B4 EIF2D EIF2S1 EIF2S2 EIF2S3 EIF3A EIF3B EIF3C EIF3D EIF3E EIF3F EIF3G EIF3H EIF3I EIF3K EIF3L EIF3M EIF4A1 EIF4A2 EIF4A3 EIF4B EIF4G1 EIF4G2
EIF4H EIF5B ELAVL1 ELF2 ELP1 EMG1 EML4 ENAH EPB41 EPB41L1 EPB41L2 EPB41L3 EPPK1 EPRS1 EPS8L2 ERAL1 ERCC1 ERCC6L ERH ERI1 ESF1 ESYT1 ESYT2 ETF1 ETV6
EWSR1 EXOC2 EXOC4 EXOC5 EXOC7 EXOSC10 EXOSC4 EXOSC5 EXOSC6 FAF1 FAM120A FANCD2 FANCI FAR1 FASN FASTKD2 FBL FEN1 FERMT1 FGFBP1 FHOD1 FIP1L1 FMR1 FN1 FUBP1
FUBP3 FUS FXR1 G3BP1 G3BP2 GAPDH GAR1 GATAD2A GCN1 GEMIN4 GEMIN5 GEMIN6 GMPS GNAS GNB3 GNL2 GNL3 GOLGB1 GPATCH4 GPKOW GPS2 GRB7 GRWD1 GSDME GTF2B
GTF2E1 GTF2E2 GTF2I GTF3C1 GTF3C2 GTF3C4 GTF3C5 GTPBP1 GTPBP10 GTPBP4 GUF1 GULP1 GVINP1 H1-0 H1-10 H1-2 H1-3 H1-4 H1-5 H3-3A H4C6 HACD3 HADHA HADHB HARS1
HARS2 HAUS7 HBS1L HDAC1 HDAC2 HDLBP HELLS HEXIM1 HEXIM2 HIC2 HIP1R HIRA HKDC1 HLTF HMGB1 HMGB2 HMGB3 HNF4A HNRNPA0 HNRNPA1 HNRNPA2B1 HNRNPA3 HNRNPAB HNRNPC HNRNPCL1
HNRNPD HNRNPDL HNRNPF HNRNPH1 HNRNPH3 HNRNPK HNRNPL HNRNPLL HNRNPM HNRNPR HNRNPU HNRNPUL1 HNRNPUL2 HP1BP3 HPSE HSD17B4 HSP90AA1 HSP90AB1 HSP90B1 HSPA12A HSPA1B HSPA5 HSPA6 HSPA8 HSPA9
HSPB1 HSPD1 HTATSF1 HUWE1 IARS1 IFI16 IGF2BP1 IGF2BP2 IGF2BP3 IK ILF2 ILF3 IMP3 INTS1 INTS3 INTS6 INTS8 IPO5 IPO7 IPO9 IQGAP1 ITPK1 KANSL1 KARS1 KCNAB1
KCNAB2 KCTD12 KDM1A KHDRBS1 KHSRP KIF11 KIF21A KIF2A KIF2C KIF4A KNL1 KPNA2 KPNB1 LAD1 LAMA5 LARP1 LARP4 LARP4B LARS1 LAS1L LDHA LDHB LENG9 LIG3 LIMS1
LIN28A LIN7C LMNA LMO7 LONP1 LRPPRC LRRC1 LRRC40 LRRC47 LRRC59 LRWD1 LSG1 LSM1 LSM14A LSM14B LSM2 LSM3 LSM4 LSM6 LSM7 LUC7L LUC7L2 LUC7L3 LYAR LYZ
MACF1 MAD1L1 MAGEE2 MAGT1 MAP1S MAP2K4 MAP2K7 MAP4 MAP4K4 MAP7 MARCKS MARCKSL1 MARK2 MARS1 MATR3 MCM3 MCM5 MDM2 MDN1 MED1 MED12 MED12L MED16 MED4 MELK
METTL1 MGME1 MICU1 MICU2 MOGS MPG MPHOSPH10 MPO MPP2 MRE11 MRM1 MRPL11 MRPL12 MRPL15 MRPL18 MRPL40 MRPL41 MRPL48 MRPS11 MRPS12 MRPS14 MRPS15 MRPS17 MRPS18B MRPS18C
MRPS2 MRPS23 MRPS26 MRPS27 MRPS28 MRPS31 MRPS34 MRPS35 MRPS7 MRPS9 MSH2 MSH6 MTA2 MTA3 MTDH MTHFD1 MTHFD1L MTREX MVP MYBBP1A MYH9 MYO15B NAA38 NACC1 NAP1L1
NARS1 NARS2 NAT10 NBN NCAPD2 NCAPD3 NCAPH NCOR1 NDC80 NELFB NELFE NF1 NFATC2IP NFKB2 NIBAN2 NIPBL NIPSNAP1 NME2 NMT1 NOA1 NOB1 NOC2L NOC3L NOC4L NOLC1
NOM1 NONO NOP14 NOP16 NOP53 NOP56 NOP9 NPLOC4 NPM1 NRG1 NSF NSRP1 NSUN2 NSUN5 NUCLEOLIN NUDC NUDT16 NUDT21 NUF2 NUFIP2 NUP107 NUP155 NUP93 NUSAP1 NXF1
ORC2 ORC3 OXSR1 PABPC1 PABPC4 PABPN1 PAK4 PARP1 PARVA PARVB PATL1 PBXIP1 PCBP1 PCBP2 PCNT PDF PDLIM7 PECR PEG10 PEG3 PELO PES1 PFKM PFKP PGD
PHGDH PICALM PIN1 PIP4K2A PKN2 PKP3 PLCD3 PLEC PLK1 PLRG1 PNN PNO1 PNPLA6 POLD1 POLD2 POLD3 POLDIP3 POLR1A POLR1C POLR1G POLR2A POLR2B POLR2C POLR2E POLR2H
POLR2I POLR3A POLR3C POLR3D POLR3E POLRMT POP1 POP4 POP5 PPFIA1 PPIL4 PPM1D PPP1CA PPP1R10 PPP2R1A PRCC PRKCI PRKDC PRMT1 PRP4K PRPF19 PRPF3 PRPF31 PRPF4 PRPF6
PRPF8 PRRC2A PRRC2C PSMC1 PSMC2 PSMC3 PSMC4 PSMC5 PSMC6 PSMD1 PSMD11 PSMD12 PSMD13 PSMD2 PSMD3 PSPC1 PSTPIP2 PTBP1 PTBP2 PTBP3 PTCD1 PTCD3 PUF60 PUM1 PUM3
PUS1 PUS7 PUS7L QARS RACGAP1 RACK1 RAD18 RAD50 RALY RAMAC RANBP2 RANGAP1 RARS1 RARS2 RASAL3 RAVER1 RBBP4 RBBP5 RBBP7 RBM10 RBM12 RBM14 RBM15 RBM17 RBM19
RBM22 RBM26 RBM27 RBM3 RBM39 RBM4 RBM42 RBM45 RBM7 RBMX RCOR1 RECQL RFC1 RFC2 RFC3 RFC4 RFC5 RFX1 RFX5 RIF1 RNASEH1 RNF130 RNF17 RNF32-DT RNMT
RNPS1 ROCK2 RPL10 RPL13 RPL15 RPL17 RPL18 RPL19 RPL21 RPL22 RPL23 RPL23A RPL24 RPL26 RPL26L1 RPL27 RPL27A RPL3 RPL31 RPL32 RPL35 RPL36 RPL36A RPL37 RPL38
RPL4 RPL5 RPL6 RPL7A RPL8 RPLP0 RPLP2 RPN1 RPP30 RPP38 RPS10 RPS11 RPS12 RPS13 RPS14 RPS15 RPS15A RPS17 RPS18 RPS2 RPS23 RPS24 RPS25 RPS26 RPS27
RPS28 RPS29 RPS3 RPS3A RPS4X RPS4Y2 RPS6 RPS6KA4 RPS6KB2 RPS7 RPS8 RPS9 RPSA RRP12 RSL1D1 RTCA RTCB RTRAF RUVBL1 RUVBL2 RXRB S100A10 SAFB SAFB2 SART1
SCAF11 SCAF8 SCRIB SCYL2 SDAD1 SEC23A SEC24C SEH1L SENP3 SEPTIN2 SEPTIN9 SERBP1 SETX SF3A1 SF3A2 SF3A3 SF3B1 SF3B2 SF3B3 SF3B4 SF3B5 SFI1 SFPQ SGPL1 SH3GLB2
SHC1 SHMT2 SHROOM3 SIN3A SLC1A3 SLC25A3 SLC27A2 SLC3A2 SLIRP SLTM SMARCA5 SMARCAD1 SMARCAL1 SMARCB1 SMARCC1 SMARCC2 SMARCD1 SMARCE1 SMC1A SMC2 SMC3 SMC4 SMCHD1 SMN2 SMU1
SMURF2 SNAPC4 SND1 SNRNP200 SNRNP40 SNRNP70 SNRPA SNRPA1 SNRPB SNRPB2 SNRPC SNRPD1 SNRPD2 SNRPD3 SNRPE SNW1 SNX12 SNX2 SOX15 SPATS2L SPEN SPTAN1 SPTBN1 SRP14 SRP54
SRP68 SRP72 SRP9 SRPK1 SRPK2 SRPK3 SRPRB SRRM1 SRRT SRSF1 SRSF10 SRSF11 SRSF2 SRSF3 SRSF4 SRSF5 SRSF6 SRSF7 SRSF8 SRSF9 SSB SSBP1 SSR4 SSRP1 SSUH2
STAB1 STAG2 STAT3 STAU1 STK24 STRAP SUB1 SUGT1 SUMO1 SUPT16H SUPT4H1 SUPT5H SYMPK SYNCRIP SYNE1 TAF15 TAF5L TANC2 TARBP1 TARDBP TARS2 TBL1XR1 TBL2 TCP1 TFAM
TFB2M TFPI THAP1 THRAP3 THUMPD1 TIA1 TIAL1 TJP1 TJP2 TLN1 TLN2 TMEM214 TMOD3 TMPO TNFAIP2 TNPO1 TOP1 TOX4 TP53 TPR TPX2 TRA2B TRAP1 TRIM21 TRIM25
TRIM28 TRIM29 TRIP13 TRMT112 TRMT1L TRMT2A TRMT6 TRMT61A TRMT61B TRRAP TRUB1 TSG101 TSLIG2 TSLIG3A TSLIG3B TSN TSR1 TUBA1C TUBA4A TUBB TUBB4B TUBG1 TUBGCP2 TUBGCP3 TUBGCP4
TUFM TWF1 TXN U2AF1 U2AF2 U2SURP UBA5 UBA52 UBAP2L UBE2M UBE2N UBE2S UBL4A UBN1 UCHL5 UFL1 UHRF1 UMPS UNC45A UPF1 UPF2 USO1 USP10 USP24 USP39
USP7 UTP14A UTP23 UTP3 VIM VPS33A VPS33B VPS36 VPS51 WDR18 WDR33 WDR6 WRNIP1 XAB2 XPO5 XRCC1 XRCC5 XRCC6 XRN2 YARS2 YBX1 YBX3 YEATS4 YLPM1 YTHDF2
YTHDF3 YWHAE ZBTB7C ZC3H15 ZC3H4 ZC3HAV1 ZC3HC1 ZCCHC3 ZCCHC8 ZFP91 ZNF326 ZNF638 ZNF787 ZRANB2
